SULFURETIN
Homo sapiens, Harmonizome dataset DGIdb Drug Targets 2026

Link: https://dgidb.org/results?searchType=drug&searchTerms=SULFURETIN
Set type: drug
Association: protein-drug associations by data aggregation and curation
Measurement: association by data aggregation

Genes (15):
- PSMD14 (proteasome 26S subunit, non-ATPase 14)
- ALPI (alkaline phosphatase, intestinal)
- ALPG (alkaline phosphatase, germ cell)
- ALPL (alkaline phosphatase, biomineralization associated)
- RACGAP1 (Rac GTPase activating protein 1)
- GLS (glutaminase)
- GAA (alpha glucosidase)
- RECQL (RecQ like helicase)
- POLH (DNA polymerase eta)
- POLI (DNA polymerase iota)
- POLK (DNA polymerase kappa)
- KDM4E (lysine demethylase 4E)
- ATAD5 (ATPase family AAA domain containing 5)
- BAZ2B (bromodomain adjacent to zinc finger domain 2B)
- MAPT (microtubule associated protein tau)
